# Ionocyte, Lung

Organism: Homo sapiens
Source: CellMarker 2.0
Tissue: Lung
Condition: normal

Marker genes (3):
- ASCL3 (achaete-scute family bHLH transcription factor 3): experiment (PMID 34458011)
- CFTR (CF transmembrane conductance regulator): reported as CF; review (PMID 32122885)
- FOXI1 (forkhead box I1): review (PMID 32122885)

Cell Ontology: CL:0005006
Papers: A Synthesis Concerning Conservation and Divergence of Cell Types across Epithelia. Cold Spring Harbor perspectives in biology 2020 (PMID 32122885) | Lentiviral vectors transduce lung stem cells without disrupting plasticity. Molecular therapy. Nucleic acids 2021 (PMID 34458011)
